# Leukemia_Montesinos-Rongen08_54genes

Organism: Homo sapiens
Source: GeneSigDB
Tissue: Leukemia
Study organism: Human
Platform: affy_HG-U95Av2
Source paper: PMID 17989719, SuppTableS2b1

SuppTable S2b Gene List of Cluster 2; cluster of genes associated with systemic DLBCL identified by unsupervised analysis  28 of which were expressed in normal B-cell subsets

Genes (46):
- FN1 (fibronectin 1)
- RPS23 (ribosomal protein S23)
- TIMP1 (TIMP metallopeptidase inhibitor 1)
- HBA1 (hemoglobin subunit alpha 1)
- RPS14 (ribosomal protein S14)
- HBD (hemoglobin subunit delta)
- RPL29 (ribosomal protein L29)
- MDK (midkine)
- RPL37A (ribosomal protein L37a)
- EEF1A1 (eukaryotic translation elongation factor 1 alpha 1)
- RPS18 (ribosomal protein S18)
- RPLP1 (ribosomal protein lateral stalk subunit P1)
- ACTB (actin beta)
- SPP1 (secreted phosphoprotein 1)
- RPL8 (ribosomal protein L8)
- SFI1 (SFI1 centrin binding protein)
- GAPDH (glyceraldehyde-3-phosphate dehydrogenase)
- RPS17 (ribosomal protein S17)
- MYRF (myelin regulatory factor)
- IFIT3 (interferon induced protein with tetratricopeptide repeats 3)
- RNASE1 (ribonuclease A family member 1, pancreatic)
- PTPRZ1 (protein tyrosine phosphatase receptor type Z1)
- MOG (myelin oligodendrocyte glycoprotein)
- FTLP3 (ferritin light chain pseudogene 3)
- GPR37 (G protein-coupled receptor 37)
- ZC3H10 (zinc finger CCCH-type containing 10)
- RPS4X (ribosomal protein S4 X-linked)
- IGHM (immunoglobulin heavy constant mu)
- SNORA62 (small nucleolar RNA, H/ACA box 62)
- RPS9 (ribosomal protein S9)
- APOD (apolipoprotein D)
- DENND2B (DENN domain containing 2B)
- ACTG2 (actin gamma 2, smooth muscle)
- SNORD83A (small nucleolar RNA, C/D box 83A)
- CTD-2165H16.1
- TF (transferrin)
- LEFTY2 (left-right determination factor 2)
- TMSB4X (thymosin beta 4 X-linked)
- SERPINA3 (serpin family A member 3)
- FOXG1 (forkhead box G1)
- PCDH9 (protocadherin 9)
- B2M (beta-2-microglobulin)
- SNORA64 (small nucleolar RNA, H/ACA box 64)
- CA2 (carbonic anhydrase 2)
- HBB (hemoglobin subunit beta)
- IFI44L (interferon induced protein 44 like)
